decreased memory B cell number
Mus musculus, Mouse Genome Informatics, Mammalian Phenotype annotations of single-gene genotypes

reduced number of distinctly differentiated long-lived B cells that are readily activated upon reencounter of an antigenic determinant; memory B cells differentiate from antigen-activated B cells which have been selected for expression of higher affinity immunoglobulin

Identifier: MP:0008729
Parent terms: is a abnormal memory B cell number; is a decreased mature B cell number
Child terms with annotated genes: absent memory B cells (1)

Genes whose perturbation gives this phenotype (6):
- Cd22 (CD22 antigen): Cd22<tm1Eac>/Cd22<tm1Eac> PMID:8967951; Cd22<m4Btlr>/Cd22<m4Btlr>
- Ighg2c (immunoglobulin heavy constant gamma 2C): Ighg2c<em2Wliu>/Ighg2c<em2Wliu> PMID:35133976
- Ikbkb (inhibitor of kappaB kinase beta): Ikbkb<em1Macc>/Ikbkb<em1Macc> PMID:30337470; Ikbkb<em1Macc>/Ikbkb<+> PMID:30337470
- Jak3 (Janus kinase 3): Jak3<m3Btlr>/Jak3<m3Btlr>
- Ptprc (protein tyrosine phosphatase receptor type C): Ptprc<m2Btlr>/Ptprc<m2Btlr>
- Tlr4 (toll-like receptor 4): Tlr4<lps-5Btlr>/Tlr4<lps-5Btlr>

Further genes annotated to more specific terms (1):
- Ighg1 (immunoglobulin heavy constant gamma 1 (G1m marker))
